Asthma, Occupational
Homo sapiens, Enrichr library DisGeNET

Set type: genes associated with a disease
Resource: https://www.disgenet.org

Genes (23):
GSTP1 PTGS1 RBM45 NAT1 TNF LOC105369230 HLA-DRB1 MBL2 PRKD1 PRKCA HPGDS PTGS2 IL4R TGFB1 NAT2 CDH17 HLA-DPB1 CTNNA3 TACR2 HERC2 GC PLA2G4A TENM3
